GO term: cell differentiation in spinal cord
Species: Sus scrofa
Database: Gene Ontology annotations
Description: The process in which relatively unspecialized cells acquire specialized structural and/or functional features that characterize the cells of the spinal cord. Differentiation includes the processes involved in commitment of a cell to a specific fate.
Identifier: GO:0021515
Parent terms: is a cell differentiation; part of spinal cord development
Child terms with annotated genes: ventral spinal cord interneuron differentiation (2); spinal cord motor neuron differentiation (2); spinal cord association neuron differentiation (2); commissural neuron differentiation in spinal cord (1)
Aspect: biological process
Evidence codes: IBA biological aspect of ancestor; IEA electronic annotation

Genes annotated directly (1):
- DBX1 (developing brain homeobox 1): involved in, IBA; IEA

Further genes annotated to more specific terms (7):
- ASCL1 (achaete-scute family bHLH transcription factor 1)
- DLL4 (delta like canonical Notch ligand 4)
- DRAXIN (dorsal inhibitory axon guidance protein)
- LHX1 (LIM homeobox 1)
- LHX5 (LIM homeobox 5)
- MNX1 (motor neuron and pancreas homeobox 1)
- TBX20 (T-box transcription factor 20)
